# integrin alpha9-beta1 complex (GO:0034679)

Organism: Rattus norvegicus
Source: miEAA, GO Annotations indirect mature

microRNAs (2):
rno-miR-29b-3p, rno-miR-124-3p
